Relations of Homo sapiens RWDD2B in curated interaction databases, through Pathway Commons

RWDD2B interacts with ACY3 (BioGRID) [PMID 33961781]; APP (BioGRID) [PMID 21832049]; ARMT1 (IntAct/BioGRID) [PMID 26186194, 28514442, 33961781]; ATF6B (IntAct/BioGRID) [PMID 26186194, 28514442, 33961781]; BRCA1 (BioGRID) [PMID 25184681]; CHMP4A (BioGRID) [PMID 33961781]; CMPK1 (BioGRID) [PMID 33961781]; DCAF5 (IntAct/BioGRID) [PMID 26186194, 28514442, 33961781]; DDX19B (IntAct/HPRD) [PMID 16169070]; DENR (IntAct/BioGRID) [PMID 26186194, 28514442]; DNM2 (IntAct/BioGRID) [PMID 21900206]; DVL3 (IntAct/BioGRID) [PMID 25416956]; EPB41 (IntAct/BioGRID) [PMID 25416956]; FAM163A (IntAct/BioGRID) [PMID 32296183]; GADD45G (IntAct/BioGRID/HPRD) [PMID 16189514, 25416956, 31515488, 32296183]; GAPDH (BioGRID) [PMID 33961781]; GOLPH3L (IntAct/BioGRID) [PMID 26186194, 28514442, 33961781]; HS1BP3 (BioGRID) [PMID 26186194, 33961781]; IKZF1 (IntAct/BioGRID) [PMID 21516116, 25416956]; KIAA1958 (IntAct/BioGRID) [PMID 25416956]; KRT40 (IntAct/BioGRID) [PMID 25416956, 32296183]; KRTAP10-7 (IntAct/BioGRID) [PMID 25416956]; MEOX2 (BioGRID) [PMID 32296183]; MYH11 (IntAct/BioGRID) [PMID 26186194, 28514442, 33961781]; NRGN (IntAct/BioGRID) [PMID 26186194, 28514442].
RWDD2B interacts with PDLIM5 (IntAct/BioGRID) [PMID 26186194, 28514442, 33961781]; PHC2 (IntAct/BioGRID) [PMID 25416956]; PLEKHA4 (BioGRID) [PMID 31091453]; PLS1 (IntAct/BioGRID) [PMID 26186194, 28514442, 33961781]; SNX27 (BioGRID) [PMID 34315543]; SRPK2 (IntAct/BioGRID) [PMID 23602568]; TRIM7 (IntAct/BioGRID) [PMID 32296183, 35982226]; UBR7 (BioGRID) [PMID 26186194].